Organism: Rattus norvegicus
Source: Gene Ontology annotations
Aspect: cellular component
Evidence codes: IDA direct assay; IEA electronic annotation; ISO sequence orthology; ISS sequence or structural similarity

Genes annotated directly (9):
- Psmc5 (proteasome 26S subunit, ATPase 5): located in, IDA PMID:18986984
- Mt3 (metallothionein 3): located in, ISS; IEA; ISO
- Bag5 (BAG cochaperone 5): located in, ISO; ISS PMID:15603737
- Miox (myo-inositol oxygenase): located in, ISS; ISO
- Psmc4 (proteasome 26S subunit, ATPase 4): located in, IDA PMID:18986984
- Psmc6 (proteasome 26S subunit, ATPase 6): located in, IDA PMID:18986984
- Keap1 (Kelch-like ECH-associated protein 1): located in, ISS; ISO
- Rad50 (RAD50 double strand break repair protein): located in, IDA PMID:18212738
- Hsp90ab1 (heat shock protein 90 alpha family class B member 1): located in, IDA PMID:18445155

Genes annotated directly: located in, IEA; ISO (6):
- Agl (amylo-alpha-1,6-glucosidase and 4-alpha-glucanotransferase)
- Gys1 (glycogen synthase 1)
- Prnp (prion protein)
- Snca (synuclein alpha)
- Sqstm1 (sequestosome 1)
- Wdfy3 (WD repeat and FYVE domain containing 3)

Genes annotated directly: located in, ISO (9):
Dnajb2, Hap1, Hdac6, Hspa1a, Hspa1b, Htt, Iapp, Sncb, Zp2

Further genes annotated to more specific terms (36):
Eps15, Nup98, Nefm, Trim50, Gpx1, Lrrk2, Mnda, Ubqln1, Atxn3, Stub1, Wsb1, Herpud1, Fbxo7, Nefh, Nub1, Mapt, Clu, Ranbp2, Psen1, Psap, Rad18, Rnf32, Arih1, Nbn, Nup153,
Tpr, Nxf1, Slf1, Ucma, Picalm, Pabpn1, Atf4, Prkn, Ubd, Atxn1, Trim37

GO term: inclusion body
A discrete intracellular part formed of aggregated molecules such as proteins or other biopolymers.
Identifier: GO:0016234
Parent terms: is a intracellular anatomical structure
Child terms with annotated genes: aggresome (15); nuclear inclusion body (13); glial cytoplasmic inclusion (1); Lewy body (10); neurofibrillary tangle (5)
